Organism: Mus musculus
Source: Gene Ontology annotations
Aspect: molecular function
Evidence codes: IEA electronic annotation; ISO sequence orthology; ISS sequence or structural similarity

Genes annotated directly (2):
- Sis (sucrase isomaltase): enables, IEA; ISS; ISO
- Mgam (maltase-glucoamylase): enables, IEA

GO term: sucrose alpha-glucosidase activity
Catalysis of the reaction: sucrose + H2O = alpha-D-glucose + beta-D-fructose.
Identifier: GO:0004575
Synonyms: sucrose alpha-D-glucohydrolase activity
Parent terms: is a beta-fructofuranosidase activity; is a alpha-glucosidase activity
